Organism: Danio rerio
Source: Alliance of Genome Resources disease annotations
Evidence codes: IEA electronic annotation

Associated genes (2):
- nog3 (noggin 3): implicated via orthology, IEA based on NOG (Hsa)
- nog1 (noggin 1): implicated via orthology, IEA based on NOG (Hsa)

Disease: proximal symphalangism 1
A proximal symphalangism that is characterized by ankylosis of the proximal interphalangeal joints, carpal and tarsal bone fusion, and, in some cases, conductive deafness and that has material basis in heterozygous mutation in the NOG gene on chromosome 17q22.
Identifier: DOID:0080787
Synonyms: proximal symphalangism, 1A; SYM1; SYM1A
Parent terms: is a proximal symphalangism
